AADN04009770.1
Gallus gallus, miEAA, miRBase Chromosomes mature

microRNAs (2):
- gga-miR-7478-3p
- gga-miR-7478-5p
